Adipose-derived stem cell, Adipose tissue
Homo sapiens, CellMarker 2.0

Cell Ontology: CL:0000034
Papers: A simple modification of the separation method reduces heterogeneity of adipose-derived stem cells. Cells, tissues, organs 2010 (PMID 20185896) | [The cellular plasticity of human adipocytes]. Zhonghua zheng xing wai ke za zhi = Zhonghua zhengxing waike zazhi = Chinese journal of plastic surgery 2011 (PMID 21548390) | Characterization of human adipose-derived stem cells and expression of chondrogenic genes during induction of cartilage differentiation. Clinics (Sao Paulo, Brazil) 2012 (PMID 22358233) | Gibberellic acid induces alpha-amylase expression in adipose-derived stem cells. International journal of molecular medicine 2012 (PMID 22641429) | Analysis for apoptosis and necrosis on adipocytes, stromal vascular fraction, and adipose-derived stem cells in human lipoaspirates after liposuction. Plastic and reconstructive surgery 2012 (PMID 23271558) | Differentiation of human adipose-derived stem cells into neuron-like cells which are compatible with photocurable three-dimensional scaffolds. Tissue engineering. Part A 2013 (PMID 24251600) | Harvest of superficial layers of fat with a microcannula and isolation of adipose tissue-derived stromal and vascular cells. Aesthetic surgery journal 2014 (PMID 24687265) | c-Kit identifies a subpopulation of mesenchymal stem cells in adipose tissue with higher telomerase expression and differentiation potential. Differentiation; research in biological diversity 2014 (PMID 24713343)
Tissue: Adipose tissue
Condition: normal

Marker genes (31):
- CD44 (CD44 molecule (IN blood group)): experiment (PMID 21548390, 22358233, 24251600, 26182374)
- TFRC (transferrin receptor): reported as CD71; experiment (PMID 26182374)
- NT5E (5'-nucleotidase ecto): reported as CD73; experiment (PMID 22358233, 22641429)
- MME (membrane metalloendopeptidase): reported as CD10; experiment (PMID 26182374)
- CD55 (CD55 molecule (Cromer blood group)): experiment (PMID 26182374)
- KLF4 (KLF transcription factor 4): experiment (PMID 24251600, 29214313)
- PTPRC (protein tyrosine phosphatase receptor type C): reported as CD45; company (PMID ); experiment (PMID 21548390, 23271558, 25484990, 29188405)
- CD9 (CD9 molecule): experiment (PMID 22358233, 26182374)
- NANOG (Nanog homeobox): experiment (PMID 24251600, 29214313)
- CD59 (CD59 molecule (CD59 blood group)): experiment (PMID 26182374)
- NGFR (nerve growth factor receptor): reported as CD271; company (PMID ); experiment (PMID 20185896)
- ICAM1 (intercellular adhesion molecule 1): reported as CD54; experiment (PMID 26182374)
- MYC (MYC proto-oncogene, bHLH transcription factor): reported as c-Myc; experiment (PMID 24251600)
- POU5F1 (POU class 5 homeobox 1): reported as OCT4; experiment (PMID 24251600, 29214313)
- CDH5 (cadherin 5): reported as CD144; experiment (PMID 26182374)
- MCAM (melanoma cell adhesion molecule): reported as CD146; company (PMID ); experiment (PMID 29214313)
- ITGB1 (integrin subunit beta 1): reported as CD29; experiment (PMID 21548390, 24251600, 29188405)
- THY1 (Thy-1 cell surface antigen): reported as CD90; experiment (PMID 20185896, 22358233, 22641429, 23271558, 29188405, 29214313)
- SOX2 (SRY-box transcription factor 2): experiment (PMID 24251600, 29214313)
- PDGFRB (platelet derived growth factor receptor beta): reported as PDGFR; experiment (PMID 29214313)
- Nestin: experiment (PMID 29214313)
- HLA-ABC: experiment (PMID 21548390)
- KIT (KIT proto-oncogene, receptor tyrosine kinase): experiment (PMID 24713343)
- ITGAX (integrin subunit alpha X): experiment (PMID 26182374)
- ITGA4 (integrin subunit alpha 4): experiment (PMID 26182374)
- VCAM1 (vascular cell adhesion molecule 1): reported as CD106; experiment (PMID 21548390, 29188405)
- PECAM1 (platelet and endothelial cell adhesion molecule 1): reported as CD31; company (PMID ); experiment (PMID 23271558, 24687265, 25484990, 29188405)
- ITGAL (integrin subunit alpha L): experiment (PMID 26182374)
- CD34 (CD34 molecule): company (PMID ); experiment (PMID 21548390, 23271558, 25484990, 26182374, 29188405)
- ITGA1 (integrin subunit alpha 1): reported as CD49a; experiment (PMID 20185896)
- ENG (endoglin): company (PMID ); experiment (PMID 20185896, 22641429, 23271558, 24251600, 24713343)
